Transcription factor: ONECUT2 (one cut homeobox 2)
Species: Homo sapiens
Database: ChEA3, ARCHS4 co-expression library
Content: the 300 genes whose expression follows the factor's most closely across public RNA-seq samples

Co-expressed genes (300):
STMN2, ONECUT3, LHX9, INA, MAP6, ELAVL4, MAP1B, EBF3, KIF5C, NHLH1, NEFM, ONECUT1, XKR7, GAP43, NCAM1, DRD2, CRMP1, ELAVL2, GDAP1L1, DCX, SHC2, TUBA1A, STMN4, TAGLN3, UNCX,
GNG3, NKAIN1, NHLH2, DCC, EBF1, GPC2, ELAVL3, CELF3, MSANTD3-TMEFF1, PHF21B, PCBP4, RBP1, TCAF1, CELSR3, MYT1, CRABP1, RUFY3, TCEAL7, PRPH, SLC17A6, RBFOX2, TUBB3, NEFL, TTC3, TUBB2B,
KIDINS220, INSM1, KIAA0408, P2RX3, MLLT11, DPYSL3, DPYSL4, AKAP6, SEZ6L2, CNTN2, SYT4, GREB1L, FNDC5, CELF5, BASP1, TMEM169, XPR1, KALRN, NREP, MDGA1, DPYSL5, XKR4, PGM2L1, LEMD1, FNBP1L,
ADGRL3, AUTS2, CNIH2, PAK3, BRSK2, HOXD3, CHRNA4, USP9YP30, CELF4, SSBP3, SLC5A7, AGAP1, NOVA2, ST8SIA3, MARCKSL1, PBX1, NFASC, DACH1, STMN1, LINGO1, ZFHX4, MAP2, UCHL1, ISLR2, KIAA1549,
SESTD1, KLHL35, THSD7A, SCN3A, CCDC184, ACVR2B, ST8SIA2, MANEAL, NBEA, FAXC, NMNAT2, IGFBPL1, APC2, ATCAY, GSK3B, ZC2HC1A, GRM2, GLRA2, MEX3A, KIF21A, ASIC1, BARHL2, C1QL4, GDF11, NEUROG1,
DUSP8, NALF1, GTF2IP1, ANK3, ZNF608, MAPT, GNAL, CSRNP3, FBLL1, CLASP2, HOXB5, NIPSNAP1, SBK1, SEPTIN3, PLEKHA6, ANK2, ATP8A2, IGDCC3, GPR173, RCOR2, MAPK8, PLPPR3, NOVA1, ROBO2, L1CAM,
LRRC55, SCN3B, ZNF618, SRRM4, LHX2, CCNI, MAB21L2, TMSB15A, H3-3A, TMSB10, MAP3K13, SCN9A, MATCAP1, ARK2C, CELF6, GFY, NR2F1, SLC4A8, HCN3, CRACD, CAMK2N2, IGLON5, LRCH2, BEX2, CASK,
FZD3, SCRT1, NINL, AFDN, IRGQ, CADM1, LHX5, MYEF2, CEP170, SOX4, TMEM132E, DYNC1I2, TRIM36, CACNA1H, STOX2, KIF3C, GABRB3, BICD1, REEP1, BAZ2B, NRN1, CXXC4, CFTR, KIF1B, BEX1,
ROBO1, SOBP, RTN1, TMSB15B, CCDC112, DRAXIN, KIF3A, NKX6-1, SMARCA4, NSG1, ZKSCAN1, KCNT2, TMEM178B, PRR36, RHBDL3, SRRM3, SCRT2, VAV2, PCDHB2, SOX11, ZNF736P5Y, ASXL3, ATP9A, MAP4K4, RIMS3,
TMEM121B, CACNA2D1, RAB3C, CARMIL3, CTNND2, KHDRBS3, MORN4, NACAD, GPM6A, TMEM35A, LRRC49, RGMB, APCS, SMPD3, SORCS2, PHOX2B, NSG2, PAH, SERPINA1, CXADR, MPP3, EPB41L1, CASTOR3P, PIK3R3, ANKRD13B,
POU2F2, FAM171A2, CAMSAP1, SLC16A2, CTNNA2, TMEFF1, DLL3, MAGED4B, FAM219A, PATZ1, GPR153, RPS6KL1, DDAH2, UNC13B, MIDN, RND2, PAK5, DAAM1, PLEKHA8, DISP3, AKAP9, GNAT3, DPYSL2, WDR1, TENM4,
CHD4, POU4F1, ADCYAP1, GPRIN1, MTCL3, PRRC2B, CHRNA3, ABI2, ATAT1, SVBP, SEMA6D, RUNX1T1, CDK5R1, MIB1, FAM171A1, CACNB3, PKIA, KLHDC10, HECTD4, SV2A, CECR2, TTC9B, UBE2QL1, TTBK1, SANBR
